sleep
Sus scrofa, Gene Ontology annotations

Any process in which an organism enters and maintains a periodic, readily reversible state of reduced awareness and metabolic activity. Usually accompanied by physical relaxation, the onset of sleep in humans and other mammals is marked by a change in the electrical activity of the brain.

Identifier: GO:0030431
Parent terms: is a multicellular organismal process
Child terms with annotated genes: circadian sleep/wake cycle, sleep (1)
Aspect: biological process
Evidence codes: IBA biological aspect of ancestor; IEA electronic annotation; ISS sequence or structural similarity

Genes annotated directly (2):
- HCRT (hypocretin neuropeptide precursor): involved in, IBA
- MCHR1 (melanin concentrating hormone receptor 1): involved in, ISS; IEA

Further genes annotated to more specific terms (1):
PLN
